Organism: Homo sapiens
Source: miEAA, miRPathDB GO Biological process mature

microRNAs (10):
- hsa-miR-451a
- hsa-miR-3678-5p
- hsa-miR-125a-5p
- hsa-miR-29a-3p
- hsa-miR-4323
- hsa-miR-126-3p
- hsa-miR-143-3p
- hsa-miR-145-5p
- hsa-miR-184
- hsa-miR-19a-3p

microRNA set: glucose transmembrane transport
